# Ipratropium

Organism: Homo sapiens
Source: Harmonizome dataset CTD Gene-Chemical Interactions
Set type: chemical
Association: gene-chemical associations by manual literature curation
Measurement: association by literature curation

A propanoate ester that has formula C20H30NO3. (Chemical Entities of Biological Interest Ontology, CHEBI_5956)

Genes (7):
CASP3 MMP9 SLC22A1 SLC22A2 SLC22A3 SLC22A4 SLC22A5

Link: http://ctdbase.org/detail.go?type=chem&acc=D009241
